response to caloric restriction
Bos taurus, Gene Ontology annotations

A change in state or activity of a cell or an organism (in terms of movement, secretion, enzyme production, gene expression, etc.) as a result of a caloric restriction, insufficient food energy intake.

Identifier: GO:0061771
Parent terms: is a response to stress; is a response to nutrient levels
Child terms with annotated genes: cellular response to caloric restriction (1)
Aspect: biological process
Evidence codes: IEA electronic annotation

Genes annotated directly (2):
- APOE (apolipoprotein E): involved in, IEA
- LDLR (low density lipoprotein receptor): involved in, IEA

Further genes annotated to more specific terms (1):
SIRT2
